microRNA set: Uterine fibroid
Species: Homo sapiens
Database: miEAA, MNDR precursor

microRNAs (2):
- hsa-mir-197
- hsa-let-7c
